Set: ganglioside metabolic process
Species: Homo sapiens
Database: Harmonizome dataset GO Biological Process Annotations 2025
Description: The chemical reactions and pathways involving ceramide oligosaccharides carrying in addition to other sugar residues, one or more sialic acid residues. (Gene Ontology, GO_0001573)
Link: http://amigo.geneontology.org/amigo/term/GO:0001573
Set type: biological process
Association: gene-biological process associations from curated gene annotations
Measurement: association by literature curation

Genes (21):
ABCA2, B3GALT4, B4GALNT1, CLN6, EGFL7, GLB1, GM2A, HEXA, HEXB, NEU2, NEU3, NEU4, ST3GAL5, ST6GALNAC3, ST6GALNAC4, ST6GALNAC5, ST6GALNAC6, ST8SIA2, ST8SIA3, ST8SIA4, ST8SIA6
